curative
Homo sapiens, Harmonizome dataset GeneRIF Biological Term Annotations

Set type: biological term
Association: gene-biological term associations from literature-supported statements describing functions of genes
Measurement: association by literature curation

Genes (90):
ABL1, ADIPOQ, AFP, ALK, ANGPT2, APC, ATM, BAG4, BCL2, BCR, BIRC5, BIRC6, CASP7, CD24, CD44, CDH13, CDKN2A, CEACAM1, CEACAM5, CLU, CXCR4, DMD, DOK2, DUSP6, E2F1,
EFNA1, EGF, EGFR, ENG, EPCAM, ERBB2, ESM1, F2, FLT1, FOXM1, FSCN2, GRHPR, HDAC1, HIF1A, HMGB1, HNF1A, HNF4A, HOXC6, HSF1, IGF1, IL17A, IL6, INHBA, KAT2B, KRAS,
KRT10, KRT19, LEP, LEPR, MDK, MIR221, MIR367, MTA1, MTHFR, MUC1, MUC4, NRAS, PIWIL1, PTGES, RASSF1, RDH10, RIPK1, ROS1, RYR3, SERPINB3, SFN, SMAD2, SMAD3, SMAD4, SMAD6,
SNAI1, SOX4, STAT3, STC1, TGFB1, TSC22D3, TSLP, TYMS, UCHL5, UHRF2, UMPS, UNC5B, VEGFA, WNT5A, ZEB2
